Gene set: TG(14:0/24:1(15Z)/22:1(13Z))
Species: Homo sapiens
Database: Harmonizome dataset HMDB Metabolites of Enzymes
Link: http://www.hmdb.ca/metabolites/HMDB42494
Set type: metabolite
Association: protein-metabolite associations by manual literature curation
Measurement: association by literature curation

Genes (34):
APOA5, APOB, LIPG, DGAT1, MOGAT2, CES1, PNPLA4, APOC3, SLC27A1, APOA1, P4HB, CETP, APOA4, PNLIP, LIPF, MOGAT3, LIPE, PNPLA3, LIPC, MGLL, CEL, LIPA, PLB1, CPT2, APOE,
DGAT2, PNLIPRP2, CPT1A, PNLIPRP1, MOGAT1, CPT1B, CD36, LPL, MTTP
